Disease: Aggressive Adult Non-Hodgkin Lymphoma
Species: Homo sapiens
Database: DisGeNET, all sources
UMLS: C0677730
Class: Neoplastic Process

Score below 0.1, mostly text-mined (16):
- SMUG1 (single-strand-selective monofunctional uracil-DNA glycosylase 1)
- BCL2 (BCL2 apoptosis regulator)
- ALK (ALK receptor tyrosine kinase)
- IL10 (interleukin 10)
- CD19 (CD19 molecule)
- MS4A1 (membrane spanning 4-domains A1)
- TNFRSF8 (TNF receptor superfamily member 8)
- CD44 (CD44 molecule (IN blood group))
- CDKN2A (cyclin dependent kinase inhibitor 2A)
- CYLD (CYLD lysine 63 deubiquitinase)
- DDIT3 (DNA damage inducible transcript 3)
- MYC (MYC proto-oncogene, bHLH transcription factor)
- NPM1 (nucleophosmin 1)
- AURKA (aurora kinase A)
- PDLIM7 (PDZ and LIM domain 7)
- KRT20 (keratin 20)
